Transcription factor: ZNF597 (zinc finger protein 597)
Species: Homo sapiens
Database: ChEA3, ARCHS4 co-expression library
Content: the 300 genes whose expression follows the factor's most closely across public RNA-seq samples

Co-expressed genes (300):
SLC6A12, PHKA2, HNRNPH2, LRRC70, ACTL8, ZNF184, GDF9, IGHVII-22-1, NUTF2P8, DPPA3, NLRP9, OOSP2, DPPA5, DPPA3P2, CFAP58, HNRNPCL3, PRAMEF9, OR2T4, OOEP, NLRP13, ZSCAN5B, EBLN1, TPRX1, PRAMEF5, NLRP4,
TRIM77, PRAMEF19, PRAMEF15, ZNF840P, OR10B1P, ZNF735, WEE2, KHDC3L, CALCP, TPRX2, ACCSL, TUBB8B, TUBB7P, ZP2, TUBB8P7, DUXA, ZP4, SLC38A8, REC114, TUBBP5, EIF4A3P1, KPNA7, PRAMEF22, PADI6, ABCC6P1,
PRAMEF6, SSU72L3, SOX15, C1DP2, BTG4, PRAMEF25, OR8G5, FOXR1, TUBB8P9, H1-1, IZUMO1R, PRAMEF18, FIGLA, PRAMEF4, CDCA4P4, UBTFL5, PABPN1L, FAM220A, GEMIN5, IGHEP1, TPRXL, NAA11, EXOSC10, PRAMEF11, TUBB8P10,
TRIM77BP, HNRNPCL4, SSX19P, KHDC1P1, SIAH1, C1DP4, SIGLEC28P, NLRP11, HNRNPA1P8, TUBB8, ZNF277, ADAD1, BCL2L10, ZAR1L, BDP1P, ZAR1, SUPT20HL2, ZBTB8OSP2, OTX2, BRDT, PKD1L3, ZNF679, NCAPD2P1, TUBB8P4, DUXB,
LEFTY2, ARMC2, RAB18, BMP15, HSF2BP, TDRD6, CDK7, LEUTX, ZNF571, TCL1A, ZSCAN4, PCP4L1, SEC23IP, TUBB8P8, CNBD1, DAZL, BOD1, ZNF280A, PRAMEF20, ZNF723, ZP3, TECTA, RPSAP51, UBTFL3, ZNF614,
KLF17, DNAJC27, ADAM21P1, TBPL1, HMGN1P26, SPDYC, SLC19A2, AMD1, SH2D4A, OSER1, SERTAD3, RBM46, CDCA4P3, DNMT1, NLRP5, PRAMEF26, ZFAND2A, UBE2Q2, NODAL, PTTG1, TUBB8P6, PRDM10, SLC6A5, GTF2A1L, UNC93A,
SMARCE1P4, RNF34, MBD3L2, HENMT1, ASF1A, PNLDC1, AURKA, YRDC, OOSP1, VCPIP1, PRAMEF27, SLC25A17, TDRD1, MKRN6P, COX4I2, TRIM60, ZIM3, PAIP1, WASHC2A, DLGAP5, CCNE1, PDCL3, ARGFX, BZW1, ALG1L15P,
IL17B, DPRX, PRELP, FAM13A, CCNYL1, PEX3, SVOPL, HYLS1, RNF17, SOHLH2, DMXL1, HDGFL1, DCAF4L2, SYF2P2, BECN2, TENT4A, PROSER1, DCDC2, AURKC, ZC2HC1B, NRBF2, CALM2, ZCCHC8, FAM25EP, TMEM95,
TEX15, ZC3H7B, TLE6, ARL4D, ESCO2, UNC13C, DCP2, GNA14, YPEL5, REST, NARS1, ZNF215, ZNF281, PHEX, DNAJA1, H1-8, PRR23B, CCNB3, CUL5, TOPAZ1, ZCCHC7, PMS1, PDE8B, AP3B1, SERTAD1,
GSC, DDX43, RPL23AP68, HSPE1-MOB4, KRR1, CNEP1R1, USP2, RPL9P33, GAB1, KLF10, ZNF676, NUP153, NOC3L, EIF5, OCM2, ARB2BP, PARL, TEX29, CLP1, TUBB8P11, SASS6, PRAMEF17, CCDC59, RGS2, BTBD2,
EGR2, GPR39, TULP2, MPHOSPH10, ZNF616, TOPORS, PCNA, FAM228A, FTH1P22, SBNO1, FUCA1P1, GNAI3, ESRP1, DNTTIP2, SPATA2, CYP2G1P, ZNF24, ZNF649, ZNF701, EXOSC3, BMI1, DEPDC7, AKIRIN2, MFSD2A, CCNT1,
DVL1, ZNF143, TAF5L, PRKCSH, TRIM75, SLC25A46, NUCB1, RCOR1, GPBP1, GINS3, TRMT44, ASS1P11, TIPARP, TLE5, EIF1, ICE2, YPEL2, ZSWIM3, PPRC1, CCDC117, GTF2B, UPK3BP1, GRPR, SYDE2, RNF114
